CXXC1
Homo sapiens, Enrichr library BioPlex 2017

Set type: proteins that physically interact with the named protein or belong to its complex
Resource: http://bioplex.hms.harvard.edu/

Genes (21):
- H2AX (H2A.X variant histone)
- SETD1B (SET domain containing 1B, histone lysine methyltransferase)
- PRMT2 (protein arginine methyltransferase 2)
- ASH2L (ASH2 like, histone lysine methyltransferase complex subunit)
- WDR5 (WD repeat domain 5)
- SETD1A (SET domain containing 1A, histone lysine methyltransferase)
- RBBP5 (RB binding protein 5, histone lysine methyltransferase complex subunit)
- NUP50 (nucleoporin 50)
- PRPS1 (phosphoribosyl pyrophosphate synthetase 1)
- PIP4K2A (phosphatidylinositol-5-phosphate 4-kinase type 2 alpha)
- EDA (ectodysplasin A)
- BOD1L1 (biorientation of chromosomes in cell division 1 like 1)
- BOD1 (biorientation of chromosomes in cell division 1)
- PSMC3 (proteasome 26S subunit, ATPase 3)
- CAMK2D (calcium/calmodulin dependent protein kinase II delta)
- HCFC2 (host cell factor C2)
- RSBN1 (round spermatid basic protein 1)
- ZNF408 (zinc finger protein 408)
- EPB41L5 (erythrocyte membrane protein band 4.1 like 5)
- MDK (midkine)
- PES1 (pescadillo ribosomal biogenesis factor 1)
